# glycolytic process

Organism: Homo sapiens
Source: miEAA, miRPathDB GO Biological process mature

microRNAs (22):
hsa-let-7b-5p hsa-miR-106b-3p hsa-miR-1233-5p hsa-miR-125a-5p hsa-miR-125b-5p hsa-miR-141-3p hsa-miR-18a-3p hsa-miR-199a-3p hsa-miR-200a-3p hsa-miR-22-3p hsa-miR-23a-3p hsa-miR-27a-3p hsa-miR-3177-3p hsa-miR-324-5p hsa-miR-34a-3p hsa-miR-34a-5p hsa-miR-423-3p hsa-miR-518c-3p hsa-miR-5681b hsa-miR-615-3p hsa-miR-93-5p hsa-miR-96-5p
